GO term: regulation of leukocyte proliferation
Species: Macaca mulatta
Database: Gene Ontology annotations
Description: Any process that modulates the frequency, rate or extent of leukocyte proliferation.
Identifier: GO:0070663
Parent terms: is a regulation of cell population proliferation
Regulates: regulates leukocyte proliferation
Child terms with annotated genes: regulation of mononuclear cell proliferation (135); negative regulation of leukocyte proliferation (53); positive regulation of leukocyte proliferation (83); regulation of mast cell proliferation (2); regulation of osteoclast proliferation (4); regulation of macrophage proliferation (2)
Aspect: biological process
Evidence codes: IEA electronic annotation

Genes annotated directly (1):
- HHEX (hematopoietically expressed homeobox): involved in, IEA

Further genes annotated to more specific terms (145):
A0A1D5QGH4, AGER, AHR, AIF1, ANXA1, ARG1, ARG2, ATM, BCL2, BMP4, BTLA, CCDC88B, CCL5, CCR2, CD1D, CD209, CD22, CD274, CD276, CD28, CD300A, CD320, CD38, CD3E, CD40LG,
CD46, CD6, CD74, CD81, CEBPB, COMMD3, CRP, CRTAM, CSF1, CSF2, CSF2RB, CTLA4, DLG5, drb1, ENPP3, EPHB2, F7DYX8, FADD, FCRL3, FGF10, FOXJ1, FOXP3, GLMN, GPNMB, GPR183,
GREM1, HAVCR2, HHLA2, ICOSLG, IGF1, IGF2, IGFBP2, IHH, IKZF3, IL10, IL12A, IL12B, IL12RB1, IL15, IL18, IL1A, IL1B, IL2, IL21, IL23A, IL27, IL2RA, IL4I1, IL6, IL6ST,
IRF1, IRS2, JAK2, LAPTM5, LEP, LGALS3, LILRB1, LOC100427967, LOC106993942, LYN, MAMU-DMA, MAMU-E, MAPK1, MAPK3, MAPK8IP1, MZB1, NCK1, NCK2, NCKAP1L, NFATC2, NMB, NMBR, PDCD1LG2, PHF7, PLA2G2A,
PLA2G2D, PLA2G2F, PLA2G5, PRKAR1A, PRNP, PTPN11, PTPN22, PTPRC, PYCARD, Q9BDM6, RAC2, RASAL3, RC3H1, RIPK3, SASH3, SDC4, SHH, SOX11, TARM1, TFRC, TGFBR2, TLR9, TMEM131L, TMIGD2, TNFRSF13B,
TNFRSF13C, TNFRSF14, TNFRSF1B, TNFRSF21, TNFSF13B, TNFSF4, TNFSF9, TRAF6, TWSG1, TYK2, TYROBP, VAV3, VCAM1, VSIG4, VSIR, VTCN1, ZBTB7B, ZNF335, ZP3, ZP4
